# MAPKAPK5-AS1

Organism: Homo sapiens
Source: Enrichr library lncHUB lncRNA Co-Expression
Set type: genes whose expression correlates most with the named gene across public RNA-seq samples
Resource: https://amp.pharm.mssm.edu/lnchub/

Genes (100):
ALKBH2, ANAPC11, ARL6IP4, ATP5MJ, BNIP1, BOLA2, BOLA2-SMG1P6, BOLA2B, CCNQ, CIAO2B, COPS9, COX6A1, COX7A2, CTU2, DGUOK, DPH7, DTYMK, EEF1B2, ELOB, EMC8, FAU, LAMTOR4, LBHD1, LSM2, LSM7,
MRPL11, MRPL12, MRPL48, MRPL52, MRPS34, NCBP2AS2, NDUFA11, NDUFA12, NDUFA13, NDUFAF8, NDUFB7, NDUFS3, NHP2, NOSIP, NPRL2, NXT1, OXLD1, PAM16, PLEKHJ1, POLR1H, POP5, PPIH, PPP1R35, REX1BD, RNF113A,
ROMO1, RPL13, RPL18, RPL18A, RPL21, RPL23A, RPL24, RPL27A, RPL32, RPL35, RPL36, RPL36A, RPL39, RPLP0, RPP21, RPP25L, RPS10-NUDT3, RPS11, RPS14, RPS15, RPS21, RPS27, RPS27A, RPS29, RPS3A,
RPS5, RPS7, RPS9, RPSA, SARNP, SCAND1, SDHAF1, SELENOH, SF3B5, SHLD1, SIRT6, SNRPD2, SNRPG, TARBP2, TIMM13, TIMM8B, TIPIN, TMA7, TMEM160, UBL5, UQCC3, UQCC6, UQCR11, UXT, ZNF511
